mir-6724
Homo sapiens, miEAA, miRBase Family precursor

microRNAs (4):
hsa-mir-6724-1, hsa-mir-6724-4, hsa-mir-6724-2, hsa-mir-6724-3
